GO term: phenylalanyl-tRNA aminoacylation
Species: Candida tropicalis MYA-3404
Database: Gene Ontology annotations
Description: The process of coupling phenylalanine to phenylalanyl-tRNA, catalyzed by phenylalanyl-tRNA synthetase. The phenylalanyl-tRNA synthetase is a class-II synthetase. However, unlike other class II enzymes, The activated amino acid is transferred to the 2'-OH group of a phenylalanine-accepting tRNA. The 2'-O-aminoacyl-tRNA will ultimately migrate to the 3' position via transesterification.
Identifier: GO:0006432
Parent terms: is a tRNA aminoacylation for protein translation
Aspect: biological process
Evidence codes: IEA electronic annotation

Genes annotated directly (3):
- FRS1 (phenylalanine--tRNA ligase subunit beta): acts upstream of or within, IEA
- FRS2 (phenylalanine--tRNA ligase subunit alpha): acts upstream of or within, IEA
- MSF1 (phenylalanine--tRNA ligase): acts upstream of or within, IEA
